inner ear morphogenesis
Sus scrofa, Gene Ontology annotations

The process in which the anatomical structures of the inner ear are generated and organized. The inner ear is the structure in vertebrates that contains the organs of balance and hearing. It consists of soft hollow sensory structures (the membranous labyrinth) containing fluid (endolymph) surrounded by fluid (perilymph) and encased in a bony cavity (the bony labyrinth). It consists of two chambers, the sacculus and utriculus, from which arise the cochlea and semicircular canals respectively.

Identifier: GO:0042472
Parent terms: is a embryonic morphogenesis; part of ear morphogenesis; part of inner ear development
Child terms with annotated genes: auditory receptor cell morphogenesis (5); otolith morphogenesis (5); semicircular canal morphogenesis (2); vestibular receptor cell morphogenesis (1); otic vesicle morphogenesis (1); cochlea morphogenesis (7)
Aspect: biological process
Evidence codes: IBA biological aspect of ancestor; IEA electronic annotation

Genes annotated directly (1):
- CHD7 (chromodomain helicase DNA binding protein 7): involved in, IBA; IEA

Genes annotated directly: involved in, IEA (4):
- EPHB2 (EPH receptor B2)
- NEUROG1 (neurogenin 1)
- TIFAB (TIFA inhibitor)
- KCNQ1 (potassium voltage-gated channel subfamily Q member 1)

Genes annotated directly: involved in, IBA (4):
- EYA1 (EYA transcriptional coactivator and phosphatase 1)
- LOC106505595 (transmembrane inner ear expressed protein)
- MYO6 (myosin VI)
- SOBP (sine oculis binding protein homolog)

Further genes annotated to more specific terms (15):
- CLRN2 (clarin 2)
- SOX9 (SRY-box transcription factor 9)
- MYO3B (myosin IIIB)
- SLC44A4 (solute carrier family 44 member 4)
- LRIG3 (leucine rich repeats and immunoglobulin like domains 3)
- SOD1 (superoxide dismutase 1)
- WHRN (whirlin)
- LRIG1 (leucine rich repeats and immunoglobulin like domains 1)
- POU3F4 (POU class 3 homeobox 4)
- SPARC (secreted protein acidic and cysteine rich)
- TTC39C (tetratricopeptide repeat domain 39C)
- OTOP1 (otopetrin 1)
- PLS1 (plastin 1)
- HOXA1 (homeobox A1)
- NECTIN1 (nectin cell adhesion molecule 1)
